Organism: Homo sapiens
Source: GenCC gene-disease validity submissions

Genes (1):
- SPG7 (SPG7 matrix AAA peptidase subunit, paraplegin): strong (autosomal dominant, PanelApp Australia) PMID:9635427 PMID:16534102

Disease: autosomal dominant optic atrophy
Identifier: MONDO:0020250
